Cell type: Cholangiocytes
Species: Mus musculus
Database: PanglaoDB
Organ: Liver
Germ layer: Endoderm

Canonical markers (41):
- Cftr (CF transmembrane conductance regulator)
- Aqp1 (aquaporin 1)
- Epcam (epithelial cell adhesion molecule)
- Elf3 (E74-like factor 3)
- Kcnn2 (potassium intermediate/small conductance calcium-activated channel, subfamily N, member 2)
- Ggt1 (gamma-glutamyltransferase 1)
- Alb (albumin)
- Cxcl1 (C-X-C motif chemokine ligand 1)
- Gpbar1 (G protein-coupled bile acid receptor 1)
- Muc17 (mucin 17, cell surface associated)
- Onecut2 (one cut domain, family member 2)
- Sstr2 (somatostatin receptor 2)
- Jag1 (jagged 1)
- Krt7 (keratin 7)
- Tff2 (trefoil factor 2 (spasmolytic protein 1))
- Cldn4 (claudin 4)
- Sctr (secretin receptor)
- Hnf1b (HNF1 homeobox B)
- Sox9 (SRY (sex determining region Y)-box 9)
- Tff1 (trefoil factor 1)
- Lgals2 (lectin, galactose-binding, soluble 2)
- Scgb3a1 (secretoglobin, family 3A, member 1)
- Spp1 (secreted phosphoprotein 1)
- Lgals4 (lectin, galactose binding, soluble 4)
- Tff3 (trefoil factor 3, intestinal)
- Slc4a2 (solute carrier family 4 (anion exchanger), member 2)
- Defb1 (defensin beta 1)
- Pigr (polymeric immunoglobulin receptor)
- Muc5b (mucin 5, subtype B, tracheobronchial)
- Ggt7 (gamma-glutamyltransferase 7)
- Cckbr (cholecystokinin B receptor)
- Mmp7 (matrix metallopeptidase 7)
- Agr2 (anterior gradient 2)
- Krt19 (keratin 19)
- Aqp4 (aquaporin 4)
- Tacstd2 (tumor-associated calcium signal transducer 2)
- Itgb4 (integrin beta 4)
- Ggt6 (gamma-glutamyltransferase 6)
- Lcn2 (lipocalin 2)
- Fxyd2 (FXYD domain-containing ion transport regulator 2)
- Alpl (alkaline phosphatase, liver/bone/kidney)
